Positive Regulation of Acute Inflammatory Response (GO:0002675)
Homo sapiens, Enrichr library GO Biological Process 2026

Set type: genes annotated to a Gene Ontology biological process
Resource: http://www.geneontology.org/

Genes (15):
IL6, IL1B, IL6ST, OSMR, TNF, FFAR2, PTGS2, ADAM8, OSM, C2CD4B, PARK7, FFAR3, CREB3L3, C2CD4A, PTGER3
